Disease: von Willebrand's disease
Species: Rattus norvegicus
Database: Alliance of Genome Resources disease annotations
Description: A hemophilia that is a hereditary abnormality which slows the blood clotting process. It arises from a qualitative or quantitative deficiency of von Willebrand factor (vWF), a multimeric protein that is required for platelet adhesion.
Identifier: DOID:12531
Synonyms: Angiohemophilia; angiohemophilias; HEREDITARY VON WILLEBRAND DISEASE; Vascular Hemophilia; Vascular Hemophilias; vascular pseudohemophilia
Parent terms: is a hemophilia; is a blood platelet disease; is a Inherited Blood Coagulation Disease; is a Coagulation Protein Disorders
Child terms with annotated genes: von Willebrand's disease 1 (4); von Willebrand's disease 2 (4); von Willebrand's disease 3 (1); platelet-type bleeding disorder 3 (1)
Evidence codes: IEA electronic annotation; IMP mutant phenotype

Associated genes (2):
- Vwf (von Willebrand factor): implicated, IMP PMID:31989086; IMP (Vwf<em1Mcwi>) PMID:31989086 | implicated via orthology, IEA based on VWF (Hsa), Vwf (Mmu)
- F3 (coagulation factor III, tissue factor): implicated via orthology, IEA based on F3 (Hsa)

Further genes annotated to more specific terms (5):
- F8 (coagulation factor VIII)
- Gp1ba (glycoprotein Ib platelet subunit alpha)
- Itga2 (integrin subunit alpha 2)
- Itga2b (integrin subunit alpha 2b)
- Plat (plasminogen activator, tissue type)
